Gene list: FOXP2-21765815-NEURO2A-MOUSE
Species: Mus musculus (genes given as human orthologs)
Database: Harmonizome dataset ChEA Transcription Factor Targets 2022
Study: PMID:21765815
Set type: transcription factor
Association: target gene-transcription factor associations from low-throughput or high-throughput transcription factor functional studies
Measurement: association by data aggregation

Genes (725):
AAK1, AARD, ABCA6, ABI3, ACIN1, ACVR2A, ACYP1, ACYP2, ADCY1, ADH7, AHSG, AKAP10, AKR1D1, ALCAM, ALKBH5, AMPD3, ANAPC10, ANGPTL7, ANKMY2, ANKRD23, AP3B1, APTX, ARG1, ARG2, ARHGAP23,
ARHGAP25, ARHGAP28, ARID5B, ARL11, ARMC1, ARPP19, ARRDC2, ASB2, ASH2L, ASS1, ATG7, ATP1A3, ATP1B1, ATP6V1D, AUP1, BAG1, BARD1, BATF2, BAX, BAZ2B, BCL2L11, BET1, BIRC5, BLMH, BMP7,
BOC, BRD4, BRS3, BTF3P11, BTG4, BTLA, BUB1B, C1QTNF2, C1QTNF7, CACNA1A, CACNA1F, CACNA2D1, CACNB3, CALM2, CALU, CASK, CASQ2, CATSPER3, CBLN1, CBLN2, CBX1, CBX6, CCDC22, CCDC69, CCDC91,
CCK, CCNL2, CCR4, CCRL2, CD200R1, CD2AP, CD53, CDC16, CDH12, CDK2AP2, CDK8, CDK9, CDYL2, CELSR3, CENPH, CES1, CES3, CGA, CHAF1A, CHIC1, CHMP2B, CHRAC1, CHRNA1, CHRNB4, CIAPIN1,
CIT, CITED2, CIZ1, CLASP2, CLCC1, CLCN1, CLDN14, CLEC2D, CLIC4, CLK1, CLK2, CNGB3, CNIH4, CNKSR2, CNNM4, CNR2, COL23A1, COL24A1, COL25A1, COL3A1, COPS7A, COX7C, CRABP1, CREB3L2, CREB3L3,
CREG2, CRYGA, CS, CSDE1, CSMD1, CST11, CSTF2T, CSTF3, CTNND1, CTRB1, CTRL, CTSE, CUL1, CUL4A, CWF19L2, CYCS, CYFIP1, DACH1, DAG1, DCPS, DCUN1D5, DDB1, DDHD1, DDIT4L, DDOST,
DDR2, DDX52, DDX59, DGAT2, DHRS9, DICER1, DLAT, DLGAP1, DMBT1, DMGDH, DMRTA1, DNAJC18, DNM1, DNMBP, DOCK8, DOLPP1, DPPA4, DRC5, DTNA, DTNB, DUSP16, DUSP6, EBF2, ECHDC1, EDA2R,
EDIL3, EDNRA, EDNRB, EEF1B2, EEF2K, EFNB2, EIF2D, ELAC1, ELAVL4, ELK3, ELMOD1, ELOVL6, ENPP2, ENTPD7, EPHA6, EPSTI1, ESR1, ETV1, ETV2, ETV5, EXOSC9, EYA1, EZH2, FAHD1, FBXL12,
FBXL13, FBXL4, FBXO39, FCHSD2, FECH, FFAR1, FGF1, FLT1, FMO2, FNBP1L, FOXC1, FOXN2, FUT8, FXYD2, FXYD7, GABRA4, GABRG1, GABRQ, GAD1, GALC, GARNL3, GATA3, GCC2, GCSH, GDAP1L1,
GDPD1, GDPD3, GEM, GGA1, GGN, GJB6, GKN1, GLA, GLB1, GLRA2, GMIP, GMPS, GNAI1, GNAL, GNE, GNGT1, GOT1L1, GPBP1, GPC6, GPHN, GPM6A, GPR176, GPR21, GPR22, GPR50,
GPR65, GPR85, GRAMD1A, GRM3, GSK3B, GTF3C3, GTF3C4, GUCY2C, HABP2, HAS1, HAVCR2, HDAC3, HDAC8, HECTD2, HESX1, HIF1AN, HINT1, HMGN3, HOXA2, HOXD1, HOXD10, HPCAL1, HSD17B3, HSFY2, HTR1A,
HTR1B, HYI, HYOU1, IFNA14, IGF2BP3, IGSF9, IL12B, IL22RA2, IL3, IMPG1, INA, INHBA, INHBB, INTS8, INVS, IRX3, ISG15, ISL1, ISLR2, JAK1, JPH3, JPH4, KBTBD2, KCNIP4, KCNMB4,
KCNN1, KCNU1, KCNV2, KCTD13, KCTD4, KCTD8, KEL, KIF20A, KIF27, KLF6, KLHDC2, KLHL15, KLK9, KRTAP6-1, L3MBTL2, LANCL2, LAPTM4A, LCP1, LDB2, LDHB, LEP, LEPROTL1, LGALS3, LIPC, LMNB1,
LMOD2, LNPEP, LPP, LRBA, LRCH4, LRP6, LRRC43, LRRTM2, LSG1, LSM11, LY6H, MAFK, MAGEC2, MAGOH, MALT1, MAML3, MANSC1, MAP2K2, MAPK3, MAPK4, MAPK8, MAPK8IP3, MAPK9, MAPKAPK2, MARVELD1,
MAST1, MAT2B, MATR3, MBD3L1, MBTD1, MCPH1, MED6, MEP1B, MESP2, MEST, MFN2, MKS1, MLF2, MMAA, MOAP1, MORC1, MOXD1, MPP1, MPZ, MRPL11, MRPL38, MRPS10, MS4A1, MSRB3, MTHFD1,
MTMR2, MTPN, MTUS1, MYH2, MYL4, MYNN, MYO1C, MYOM2, NAALAD2, NACA, NAP1L2, NAP1L4, NAP1L5, NCAM1, NDUFA2, NDUFA8, NDUFB8, NECTIN3, NEDD1, NEDD8, NEGR1, NEK3, NELL2, NEUROD6, NFAT5,
NFE2L3, NFIA, NFIL3, NFKBIE, NGRN, NHERF4, NID1, NIN, NOC4L, NOTCH2, NPFFR2, NPLOC4, NPPA, NPR1, NPTN, NR1I2, NR2F1, NR5A1, NRG1, NRN1, NSG1, NTNG1, NTRK2, NUAK1, NUP210,
OLFM4, OPA3, OSBPL11, OSBPL5, OSBPL6, OTOP3, OVGP1, OVOL2, OXGR1, P2RY13, P4HA1, PACS1, PAIP2, PAK3, PANK1, PANX1, PAQR3, PAQR5, PAQR7, PASK, PAX5, PCDH20, PCDHA2, PCDHB11, PCDHB16,
PCDHGC3, PCLO, PDC, PDCD10, PDCD6, PDE5A, PDHA1, PDHX, PDIA4, PDXP, PGAM1, PGAM5, PGC, PHEX, PHKG2, PI16, PIGA, PIGC, PIGP, PIK3R1, PIK3R2, PIM1, PITPNC1, PITPNM2, PITX2,
PKDREJ, PKIG, PKLR, PLA2G10, PLA2G4A, PLAC1, PLAG1, PLCB3, PLK2, PLXNA2, PMCH, PMP2, PNMA3, PNRC2, PON2, POU2F1, POU3F2, PPFIBP1, PPIL4, PPP1R10, PPP1R14B, PPP1R1B, PPP1R7, PPTC7, PPY,
PRCP, PRDM8, PRIMA1, PRKAA1, PRKAB1, PROKR2, PROP1, PRPF6, PRSS2, PSEN1, PSMA3, PSMD12, PSMD6, PSME4, PSTK, PTCH1, PTDSS2, PTGFRN, PTP4A1, PTPRJ, PTTG1, PTTG1IP, PURG, PUS3, RAB17,
RAB28, RAB30, RAB9B, RABGAP1, RAPGEF4, RASGRF1, RASGRP3, RBBP6, RBM7, REL, REPS2, REV3L, RFC4, RGS4, RHOD, RHOJ, RHOT2, RHPN2, RLN1, RNASET2, RNF130, RNF17, RNF24, RNF25, ROBO2,
ROBO4, RPA2, RPA3, RPE, RPGR, RPGRIP1, RPL10, RPL21, RPL27, RPL31, RPL7L1, RPS6KA3, RPSA, RRAS2, RRH, RTBDN, SARDH, SCFD1, SCGN, SCML2, SCN2B, SCN3B, SCN7A, SDCCAG8, SDK1,
SELP, SEMA3A, SEMA4F, SEMA6D, SERPINA12, SERPINC1, SERTAD4, SFRP5, SFXN4, SH3GL1, SH3YL1, SIAE, SIAH2, SIRT5, SLC10A2, SLC12A2, SLC12A9, SLC13A3, SLC14A1, SLC16A13, SLC17A1, SLC24A1, SLC25A36, SLC2A3, SLC33A1,
SLC38A12, SLC39A10, SLC39A12, SLC41A1, SLC45A1, SLC4A1AP, SLC4A3, SLC5A12, SLC7A14, SLCO2A1, SLTM, SMARCA1, SMARCD3, SMN1, SMPDL3B, SMURF1, SNAI3, SNRPA, SOX17, SOX5, SPAG9, SPATA1, SPATA17, SPECC1, SPESP1,
SPSB3, SRBD1, SRI, SRL, SRY, SSB, SSU72, ST3GAL6, STAM, STEAP1, STX7, SUMF1, SUV39H1, SUV39H2, SV2A, SYCN, SYTL2, SYTL5, TAAR5, TAC1, TAF13, TAF15, TAF6, TANK, TBC1D15,
TBC1D19, TBC1D23, TBX20, TBX22, TCF12, TCF4, TCFL5, TDP1, TDRD1, TDRD3, TECTA, TECTB, TERT, THBS2, THRSP, TLK1, TLR9, TM2D1, TM2D3, TMED2, TMEM126B, TMEM38B, TMEM65, TMPRSS13, TNKS,
TNNC1, TNPO1, TPBG, TPK1, TRAF3IP3, TRAM1L1, TRAPPC3, TRIAP1, TRIB2, TRIM28, TRIM31, TSN, TSPAN10, TSPAN13, TWIST1, U2AF2, UBA2, UBB, UBE2F, UBE2J2, UBL7, UFM1, UGT1A10, ULK1, UMPS,
UNC50, USF1, USPL1, VGLL1, VIL1, VIP, VPS11, VPS26B, VPS37B, VPS54, WASF1, WDR18, WFDC12, XCR1, XRN2, YWHAE, YWHAH, ZBTB5, ZC3H11A, ZFP36, ZFP36L1, ZFP90, ZNRF2, ZRANB1, ZSWIM2
